Relations of Homo sapiens ANO10 in curated interaction databases, through Pathway Commons

ANO10 interacts with ATP2A1 (BioGRID) [PMID 34079125]; BCAP31 (BioGRID) [PMID 34079125]; CA9 (BioGRID) [PMID 28692057]; ELOVL5 (BioGRID) [PMID 34079125]; EMD (BioGRID) [PMID 34079125]; HRAS (IntAct) [PMID 30194290]; HSD17B11 (BioGRID) [PMID 34079125]; HSD3B7 (BioGRID) [PMID 34079125]; HSPA8 (BioGRID) [PMID 32687490]; HTR4 (IntAct/BioGRID) [PMID 28298427]; KRAS (IntAct/BioGRID) [PMID 30194290]; LNPK (BioGRID) [PMID 34079125]; LRRC59 (BioGRID) [PMID 34079125]; NRAS (IntAct/BioGRID) [PMID 30194290]; OTULINL (BioGRID) [PMID 31056421]; RNF4 (BioGRID) [PMID 29180619]; RPN1 (BioGRID) [PMID 32788342, 34079125]; RPN2 (BioGRID) [PMID 34079125]; SEC61B (BioGRID) [PMID 34079125]; SEC62 (BioGRID) [PMID 34079125]; SLC17A2 (IntAct/BioGRID) [PMID 28514442, 33961781]; SMARCA2 (IntAct/BioGRID) [PMID 21653829]; SSR1 (BioGRID) [PMID 34079125]; TCTN2 (IntAct/BioGRID) [PMID 26638075]; TMEM216 (IntAct/BioGRID) [PMID 26638075].
ANO10 interacts with TMT1A (BioGRID) [PMID 34079125]; TRIM67 (BioGRID) [PMID 36215168]; TTYH1 (BioGRID) [PMID 33961781].